Organism: Homo sapiens
Source: Human Phenotype Ontology gene annotations

Genes with this phenotype in their diseases (1):
- RPS14 (ribosomal protein S14): chromosome 5q deletion syndrome (OMIM:153550)

Phenotype: Refractory macrocytic anemia
Identifier: HP:0004861
Synonyms: Refractory macrocytic anaemia
Parent terms: is a Macrocytic anemia
